Phenotype: decreased histone H2A phosphorylation at centromere outer repeat during vegetative growth
Species: Schizosaccharomyces pombe
Database: PomBase single-locus phenotype annotations
Description: A cellular process phenotype observed in the vegetative growth phase of the life cycle in which histone H2A phosphorylation occurs to a lower extent than normal at centromeric outer repeat regions. All histone H2A phosphorylation may be affected, or phosphorylation of specific sites on histone H2A may be decreased.
Identifier: FYPO:0002609
Synonyms: decreased histone H2A phosphorylation at centromere otr during vegetative growth; decreased histone H2A phosphorylation at centromeric outer repeat region during vegetative growth; reduced histone H2A phosphorylation at centromere outer repeat during vegetative growth
Parent terms: is a decreased histone H2A phosphorylation during vegetative growth

Genes whose perturbation gives this phenotype (1):
- clr4 (histone lysine H3-K9 methyltransferase (Suv39) Clr4): clr4delta (deletion, Chromatin immunoprecipitation experiment) PMID:20661445
